Organism: Homo sapiens
Source: miEAA, NPInter mature

microRNAs (5):
hsa-miR-1911-3p, hsa-miR-3122, hsa-miR-548d-3p, hsa-miR-499a-3p, hsa-miR-1231

microRNA set: ZNF572
